Transcription factor: ZNF3 (zinc finger protein 3)
Species: Homo sapiens
Database: ChEA3 tissue library, muscle
Content: genes co-expressed with the factor in samples of this tissue

Co-expressed genes (300):
MTRNR2L9, ZNF669, ZNF548, SRFBP1, PEX5L, ZNF141, ZFP30, MTPAP, CENPC, TMEM105, SENP7, DNAL1, ZNF195, NUP42, NAA25, CRYZL1, MED28, RP11-2J18.1, ZBTB35, HYPK, RSBN1L, ZNF283, MGA, SPATA21, WDR33,
ZNF844, CWF19L2, ZNF791, WDR12, ANKRD36B, NPAT, SYT2, MTRNR2L1, TATDN1, RPAIN, MITD1, PCDHGA8, ZNF44, ZNF90, TSTD2, CYB5R2, RP11-95P9.1, HELZ, RP11-777B9.5, ZNF555, CYP20A1, CD6, DACT3, THUMPD2, ZNF234,
ZNF595, RP11-345J4.3, SLC60A2, CTD-2026D20.3, RICTOR, ZNF321P, MTRNR2L6, UTP23, RP5-859M6.1, TYW1, CHD7, GTF2H2, CSPP1, CTD-2090I13.3, PCDHB11, ZNF644, ZRANB3, RP11-124D2.7, HMBOX1, FLJ42102, LRTOMT, ATP1A4, ZNF544, C9orf85, RPS3AP44,
TUBD1, LIG3, TADA2A, CTD-2192J16.17, EML2, ZNF790, ARL17B, SHOX, AC016712.1, MDN1, ZNF320, ATAD2B, GAPVD1, CEP57L1, ZNF875, MAP4K1, ZNF43, HNRNPA1P5, RP3-375P9.2, LIMS3, TCP11L2, EEF1A1P1, ZNF567, ZNF674, GIGYF2,
NOL9, NDUFA5P11, ZNF431, RPL12P13, USP37, RPS4XP6, PKD2L2, CFHR1, NSUN4, P2RX5-TAX1BP3, KIN, RP11-347C12.3, CEP85L, RPL7P41, ZNF254, RPL5P22, CRCP, RP11-57K17.1, RSKR, LRIG2, ZNF121, RAD54L2, SCAF8, ZNF250, TVP23C,
ZBTB43, RP3-509L4.3, ANGPT2, PTPN2, RP11-248J23.5, PPP6R3, ZNF626, RP11-592N21.1, TYW5, NSRP1, EFCAB7, AC092798.2, EIF4E2P1, CDKAL1, ZNF766, RP11-568J23.1, ZNF226, GEMIN2, ZFP82, TSLIG1, RP11-449H3.3, KAT6A, ALMS1, BIRC6, CFAP74,
ZNF543, BAZ2B, ZNF708, MTRNR2L11, RPL12P24, RP11-14K2.1, INIP, SMG1P5, SF3A3, RPL23AP75, AKAP9, MDM4, AMOTL1, PIAS2, CTD-2525I3.8, NSMCE2, PARD3, ZNF169, SMG1P4, RP11-34P1.1, SLC52A1, ZNF649, RPL3P1, USP54, IGHVII-30-43,
RPS26P54, AC090602.2, CCDC62, ZNF17, EEF1A1P38, VTI1A, RP11-79L9.2, RPL12P6, TRNT1, RP11-124L9.1, CHD6, STON2, ZNF440, RPL21P11, RP11-44D5.1, RPL5P12, METTL2A, CD209, RPL7AP34, KNOP1, RP11-561B11.1, RP11-113A11.1, RBM15, RP11-796G6.1, CHD9,
ZSCAN25, ESCO1, DDX50P1, RPL21P1, ZNF620, RP11-164H5.1, RP11-486A14.1, SCAPER, RPS10P14, UBE2W, RPLP0P2, RPL31P49, RIF1, C6orf163, CH17-472G23.2, NCOR1, RP11-36C20.1, RP11-941H19.2, RPS3AP49, RPS4XP8, AC004692.5, RPL7P10, UBE3D, CNTRL, FADS6,
RPL23AP57, DNAJC2, NUP35, MCPH1, BMP2KL, TUT4, CEP95, MTRNR2L4, ZNF264, RPS10P3, RPL10P5, RP11-200A13.2, CLEC4C, TRAPPC2, NACA4P, UBR5, AC002310.17, CCDC66, DMD, AC005086.1, ZNF138, ZNF808, NHLRC2, CDKL3, ZNF461,
RPP30, DYRK1A, ZNF14, RP11-889L3.1, AC008280.1, GLRA1, ANKRD36, METTL6, SCLT1, RP1-292B18.1, SNRPD1, RPL21P111, RPL13AP20, PPIAP31, RPL5P5, ZNF484, RPL15P2, RPL17P41, GTF2IRD2, CNOT2, RP11-339B9.1, ZNF430, RP11-452G18.1, EPC1, ZNF253,
CTD-2301A4.3, RP11-8J23.1, RPSAP29, INPP4B, IFT22, ZNF570, ZNF805, AFG2A, MKRN5P, RPL21P112, SMIM7, ANKRD36C, GABPB2, RPL12P12, CEP128, EXOSC2, BMPR1A, RPL3P7, RPS10P27, METTL2B, PPIAP11, RP11-312B8.2, MARCHF7, SERF1A, AC079834.1
